Organism: Homo sapiens
Source: miEAA, NPInter mature

microRNAs (11):
hsa-miR-130b-3p, hsa-miR-141-3p, hsa-miR-187-3p, hsa-miR-2115-3p, hsa-miR-224-3p, hsa-miR-2355-5p, hsa-miR-515-3p, hsa-miR-519e-3p, hsa-miR-522-3p, hsa-miR-642a-5p, hsa-miR-767-3p

microRNA set: KCNE3
